ornithine(lysine) transaminase activity (GO:0050155)
Homo sapiens, miEAA, GO Annotations indirect mature

microRNAs (3):
hsa-miR-99b-5p hsa-miR-1-3p hsa-miR-196a-5p
